GO term: foramen ovale closure
Species: Mus musculus
Database: Gene Ontology annotations
Description: The morphogenetic process in which the foramen ovale closes after birth, to prevent blood flow between the right and left atria. In the fetal heart, the foramen ovale allows blood to enter the left atrium from the right atrium. Closure of the foramen ovale after birth stops this blood flow.
Identifier: GO:0035922
Synonyms: foramen ovale of heart closure
Parent terms: is a anatomical structure morphogenesis; part of cardiac septum morphogenesis
Aspect: biological process
Evidence codes: IEA electronic annotation; IMP mutant phenotype; ISO sequence orthology

Genes annotated directly (2):
- Gja5 (gap junction protein, alpha 5): acts upstream of or within, IMP PMID:10969038
- Tbx20 (T-box 20): involved in, IEA; ISO
